# cellular response to tumor necrosis factor

Organism: Bos taurus
Source: Gene Ontology annotations
Aspect: biological process
Evidence codes: IEA electronic annotation; ISS sequence or structural similarity

Any process that results in a change in state or activity of a cell (in terms of movement, secretion, enzyme production, gene expression, etc.) as a result of a tumor necrosis factor stimulus.

Genes annotated directly (4):
- ASAH1 (N-acylsphingosine amidohydrolase 1): involved in, ISS; IEA
- CIB1 (calcium and integrin binding 1): involved in, ISS; IEA
- ZC3H12A (zinc finger CCCH-type containing 12A): involved in, ISS; IEA
- ZFP36 (ZFP36 ring finger protein): involved in, IEA; ISS

Genes annotated directly: involved in, IEA (33):
DAB2IP, PYCARD, INPP5K, ARHGEF28, ERBIN, ARHGEF2, HYAL3, DCSTAMP, CCL5, GSDME, NFKB1, ADAMTS12, CCL2, CXCL8, TRADD, BRCA1, CACTIN, ZFP36L2, TNFRSF21, ARHGEF18, OCSTAMP, AKAP13, PID1, NKX3-1, GBA1,
NFE2L2, A0AAF6ZDH4, ANKRD1, GPER1, HYAL1, SIRT1, RELA, RIPK1

Genes annotated directly: involved in, ISS (4):
CHI3L1, CHUK, IKBKB, NR1D1

Further genes annotated to more specific terms (28):
BIRC2 BIRC3 CD70 COMMD7 EDA2R FAS FOXO3 ILK JAK2 NSMAF PTK2B ST18 TNF TNFRSF11A TNFRSF13C TNFRSF17 TNFRSF18 TNFRSF1A TNFRSF1B TNFRSF4 TNFSF11 TNFSF18 TRAF2 TRAF3 TRAF3IP2
TRAF5 TRAF6 TXNDC17

Identifier: GO:0071356
Synonyms: cellular response to TNF
Parent terms: is a response to tumor necrosis factor; is a cellular response to cytokine stimulus
Child terms with annotated genes: tumor necrosis factor-mediated signaling pathway (33)
